# Melanogenesis

Organism: Homo sapiens
Source: miEAA, miRPathDB KEGG mature

microRNAs (32):
- hsa-let-7c-3p
- hsa-miR-1-3p
- hsa-miR-1246
- hsa-miR-1268a
- hsa-miR-1268b
- hsa-miR-152-3p
- hsa-miR-181a-5p
- hsa-miR-182-5p
- hsa-miR-196b-5p
- hsa-miR-199a-5p
- hsa-miR-19a-3p
- hsa-miR-200b-3p
- hsa-miR-200c-3p
- hsa-miR-203a-3p
- hsa-miR-204-5p
- hsa-miR-219b-5p
- hsa-miR-224-5p
- hsa-miR-3142
- hsa-miR-409-5p
- hsa-miR-429
- hsa-miR-4328
- hsa-miR-433-3p
- hsa-miR-4632-3p
- hsa-miR-4643
- hsa-miR-487b-3p
- hsa-miR-520g-5p
- hsa-miR-585-3p
- hsa-miR-664a-3p
- hsa-miR-6786-3p
- hsa-miR-891b
- hsa-miR-9-3p
- hsa-miR-935
